Pseudomonas sp.: curated Gene Ontology annotations
Source: UniProt-GOA
Evidence codes: EXP inferred from experiment; IDA direct assay; IMP mutant phenotype; IPI physical interaction; ISS sequence or structural similarity

3-hydroxybutyryl-CoA dehydrogenase activity (molecular function, GO:0008691)
- Xt-cdh (L-carnitine dehydrogenase): NOT enables, IDA PMID:20530902

FAD binding (molecular function, GO:0071949)
- pao (Pseudooxynicotine dehydrogenase): enables, IDA PMID:22267672

L-aspartate:2-oxoglutarate transaminase activity (molecular function, GO:0004069)
- asD (Bifunctional aspartate aminotransferase and L-aspartate beta-decarboxylase): enables, EXP PMID:16847601

NAD binding (molecular function, GO:0051287)
- Xt-cdh: enables, IDA PMID:20530902

acid-amino acid ligase activity (molecular function, GO:0016881)
- ipuC (Glutamate--isopropylamine ligase): enables, IDA PMID:11976110

aconitate delta-isomerase activity (molecular function, GO:0047614)
- ais (Aconitate isomerase): enables, IDA PMID:26293748

alcohol dehydrogenase (cytochrome c) activity (molecular function, GO:0052934)
- luh (Lupanine 17-hydroxylase [cytochrome c]): enables, IDA PMID:1656935

aliphatic aldoxime dehydratase activity (molecular function, GO:0034013)
- oxd (Aliphatic aldoxime dehydratase): enables, EXP PMID:16003557

aspartate 4-decarboxylase activity (molecular function, GO:0047688)
- asD: enables, IDA PMID:19368885; enables, EXP PMID:16847601

carnitine 3-dehydrogenase activity (molecular function, GO:0047728)
- Xt-cdh: enables, IDA PMID:20530902

cyanuric acid amidohydrolase activity (molecular function, GO:0018753)
- trzD (Cyanuric acid amidohydrolase): enables, EXP PMID:10427042; enables, EXP PMID:22730121

heme binding (molecular function, GO:0020037)
- luh: enables, IDA PMID:1656935

identical protein binding (molecular function, GO:0042802)
- asD: enables, IPI with UniProtKB:Q53IZ1 PMID:19368885

linear primary-alkylsulfatase activity (molecular function, GO:0018741)
- sdsAP (Linear primary-alkylsulfatase): enables, EXP PMID:28442601; enables, EXP PMID:21318560

oxidoreductase activity, acting on the CH-NH2 group of donors, oxygen as acceptor (molecular function, GO:0016641)
- pao: enables, IDA PMID:22267672

oxidoreductase activity, acting on the aldehyde or oxo group of donors, NAD or NADP as acceptor (molecular function, GO:0016620)
- ald (3-succinoylsemialdehyde-pyridine dehydrogenase): enables, IDA PMID:22267672

phenylalanine 2-monooxygenase activity (molecular function, GO:0050172)
- Q5W9R9 (Phenylalanine 2-monooxygenase precursor): enables, IDA PMID:15632301

pyridoxal phosphate binding (molecular function, GO:0030170)
- thadh (L-threo-3-hydroxyaspartate ammonia-lyase): enables, IDA PMID:19193709

threo-3-hydroxyaspartate ammonia-lyase activity (molecular function, GO:0030848)
- thadh: enables, IDA PMID:19193709; enables, EXP PMID:10481099

cytoplasm (cellular component, GO:0005737)
- Xt-cdh: located in, IDA PMID:20530902

periplasmic space (cellular component, GO:0042597)
- sdsAP: located in, ISS

alanine biosynthetic process (biological process, GO:0006523)
- asD: involved in, IDA PMID:19368885

aspartate metabolic process (biological process, GO:0006531)
- asD: involved in, IDA PMID:19368885

atrazine catabolic process (biological process, GO:0019381)
- ipuC: involved in, IMP PMID:11976110

carnitine catabolic process (biological process, GO:0042413)
- Xt-cdh: involved in, IDA PMID:20530902

cellular response to calcium ion (biological process, GO:0071277)
- ais: involved in, IDA PMID:26293748

cellular response to iron ion (biological process, GO:0071281)
- ais: involved in, IDA PMID:26293748

cellular response to magnesium ion (biological process, GO:0071286)
- ais: involved in, IDA PMID:26293748

cellular response to manganese ion (biological process, GO:0071287)
- ais: involved in, IDA PMID:26293748

cellular response to nickel ion (biological process, GO:0071289)
- ais: involved in, IDA PMID:26293748

cellular response to silver ion (biological process, GO:0071292)
- ais: involved in, IDA PMID:26293748

modified amino acid catabolic process (biological process, GO:0042219)
- thadh: involved in, IDA PMID:19193709

nicotine catabolic process (biological process, GO:0019608)
- ald: involved in, IDA PMID:22267672
- pao: involved in, IDA PMID:22267672

response to DDT (biological process, GO:0046680)
- ais: involved in, IDA PMID:26293748

response to mercury ion (biological process, GO:0046689)
- ais: involved in, IDA PMID:26293748

tricarboxylic acid metabolic process (biological process, GO:0072350)
- ais: NOT involved in, IDA PMID:26293748
